ammonia assimilation cycle
Schizosaccharomyces pombe, Gene Ontology annotations

The pathway by which ammonia is processed and incorporated into a cell. In an energy-rich (glucose-containing), nitrogen-poor environment, glutamine synthetase and glutamate synthase form an ammonia assimilatory cycle, in which ammonia is incorporated into L-glutamate to form L-glutamine, which then combines with alpha-ketoglutarate to regenerate L-glutamate. This ATP-dependent cycle is essential for nitrogen-limited growth and for steady-state growth with some sources of nitrogen.

Identifier: GO:0019676
Synonyms: glutamate metabolic process via glutamine and ammonia; glutamate metabolism via glutamine and ammonia
Parent terms: is a glutamate metabolic process; is a L-glutamine metabolic process; is a nitrogen utilization
Aspect: biological process
Evidence codes: EXP inferred from experiment; IBA biological aspect of ancestor; IDA direct assay; IEA electronic annotation; IMP mutant phenotype

Genes annotated directly (3):
- gdh1 (NADP-specific glutamate dehydrogenase Gdh1): involved in, IDA PMID:28982178
- gln1 (glutamate-ammonia ligase Gln1): involved in, EXP PMID:28982178; IMP PMID:2900077; IMP PMID:7773104
- glt1 (glutamate synthase Glt1): involved in, EXP PMID:7773104; IMP PMID:7773104; IBA; IEA
